Set: TCF12
Species: Homo sapiens
Database: Harmonizome dataset Pathway Commons Protein-Protein Interactions
Description: transcription factor 12. The protein encoded by this gene is a member of the basic helix-loop-helix (bHLH) E-protein family that recognizes the consensus binding site (E-box) CANNTG. This encoded protein is expressed in many tissues, among them skeletal muscle, thymus, B- and T-cells, and may participate in regulating lineage-specific gene expression through the formation of heterodimers with other bHLH E-proteins. Several alternatively spliced transcript variants of this gene have been described, but the full-length nature of some of these variants has not been determined. [provided by RefSeq, Jul 2008] (NCBI Entrez Gene Database, 6938)
Link: http://www.ncbi.nlm.nih.gov/gene/6938
Set type: interacting protein
Association: protein-protein associations from low-throughput or high-throughput protein-protein interaction data
Measurement: association by data aggregation

Genes (160):
CBFA2T3, ETS1, P3H1, YEATS4, SRP9, CTPS1, CBX1, CHCHD3, TCF21, UBC, CBFB, TAL2, DNAJB11, TFAM, LYL1, CBX8, TAL1, NONO, ASCL4, EEF1G, TRIM33, RCN1, PSMD2, SKIL, HSPA1B,
SSBP1, KDM1A, SMTN, CHD4, PTF1A, SMARCA2, RFC4, RPL13, ETV3, CDYL, RUNX1, ACTC1, AFAP1, SMC4, SSBP3, ANXA2, SSRP1, GATA3, TCF23, CKAP4, FHL2, OPA1, CBFA2T2, YBX1, ACTL6A,
CALM1, TXN, FLNA, TKT, QPCTL, RUNX1T1, SMARCA5, SOX8, RUVBL1, PRPF6, TDP1, LDB1, SSBP4, ATP5MF, RARS1, ADNP, PHLDB2, SMARCA4, NDUFAF3, ECSIT, SDF2L1, CAVIN1, RB1, MZT2B, IGF2BP3,
MYF6, TAF4, TRIM21, DGCR6, RPS27L, CHD3, ELAVL1, YAF2, FN1, FOXH1, ID2, ACTG1, LGALS1, CTNND1, TCF3, TAF1, TCF4, AKAP8, HAND1, SMAD4, CBX3, SMAD3, HDAC2, MBD3, TUBA4A,
ID3, RIF1, CREBBP, LMNA, SMARCE1, NCOR1, TSN, SOX2, SSBP2, EP300, UBA52, PDLIM7, RNF130, PRSS23, SERPINH1, HDAC1, SMAD2, GANAB, BAZ2A, CYC1, NUP93, MSC, LAMTOR5, TP53, RBPJ,
BAZ1B, SAP30, SOX10, CAVIN3, OLIG3, ADIPOR1, NABP2, HNF4A, ERBIN, FOXP1, TBP, BMF, MYC, DNAJB12, HSPB1, DDX17, MAX, ID1, ERC1, HEXIM2, NDUFS2, FOSL1, SSR1, SUPT16H, RSF1,
TF, EP400, CAMK2D, PBRM1, MRPL53, RCOR1, SH3BP4, RBMS2, BCL11B, NOTCH1
